GO term: ribonuclease MRP complex
Species: Candidozyma auris
Database: Gene Ontology annotations
Description: A ribonucleoprotein complex that contains an RNA molecule of the snoRNA family, and cleaves the rRNA precursor as part of rRNA transcript processing. It also has other roles: In S. cerevisiae it is involved in cell cycle-regulated degradation of daughter cell-specific mRNAs, while in mammalian cells it also enters the mitochondria and processes RNAs to create RNA primers for DNA replication.
Identifier: GO:0000172
Synonyms: ribonuclease mitochondrial RNA processing complex; RNase MRP complex
Parent terms: is a sno(s)RNA-containing ribonucleoprotein complex; is a endoribonuclease complex
Aspect: cellular component
Evidence codes: IEA electronic annotation

Genes annotated directly (2):
- CJI97_004651: part of, IEA
- B9J08_003474: part of, IEA
